Organism: Homo sapiens
Source: miEAA, NPInter mature

microRNAs (25):
- hsa-miR-106a-3p
- hsa-miR-106b-3p
- hsa-miR-130a-3p
- hsa-miR-130b-3p
- hsa-miR-152-3p
- hsa-miR-19b-1-5p
- hsa-miR-212-5p
- hsa-miR-301a-3p
- hsa-miR-301b-3p
- hsa-miR-302a-3p
- hsa-miR-302b-3p
- hsa-miR-302d-3p
- hsa-miR-302e
- hsa-miR-362-5p
- hsa-miR-3666
- hsa-miR-372-3p
- hsa-miR-373-3p
- hsa-miR-4295
- hsa-miR-454-3p
- hsa-miR-500b-5p
- hsa-miR-520a-5p
- hsa-miR-520b-3p
- hsa-miR-520c-3p
- hsa-miR-520d-5p
- hsa-miR-520e-3p

microRNA set: NONHSAG032668
